GO term: positive regulation of motile cilium assembly
Species: Mus musculus
Database: Gene Ontology annotations
Description: Any process that activates or increases the frequency, rate or extent of motile cilium assembly.
Identifier: GO:1905505
Parent terms: is a positive regulation of cilium assembly; is a regulation of motile cilium assembly
Regulates: positively regulates motile cilium assembly
Aspect: biological process
Evidence codes: IMP mutant phenotype

Genes annotated directly (2):
- Htt (huntingtin): acts upstream of or within, IMP (occurs in ependymal cell) PMID:21985783
- Zmynd10 (zinc finger, MYND domain containing 10): involved in, IMP PMID:29601588
